Progressive Intrahepatic Cholestasis (Disorder)
Homo sapiens, Harmonizome dataset DisGeNET Gene-Disease Associations

Link: https://www.disgenet.org/browser/0/1/0/C0268312
Set type: disease
Association: gene-disease associations curated from genetic association studies
Measurement: genetic association by data aggregation from genome-wide association and other genetic association studies

Genes (28):
- ABCB1 (ATP binding cassette subfamily B member 1)
- ABCB11 (ATP binding cassette subfamily B member 11)
- ABCB4 (ATP binding cassette subfamily B member 4)
- ABCC2 (ATP binding cassette subfamily C member 2)
- ABCC3 (ATP binding cassette subfamily C member 3)
- ABCC4 (ATP binding cassette subfamily C member 4 (PEL blood group))
- ABCG2 (ATP binding cassette subfamily G member 2 (JR blood group))
- APOE (apolipoprotein E)
- ATP8B1 (ATPase phospholipid transporting 8B1)
- CFTR (CF transmembrane conductance regulator)
- CHST3 (carbohydrate sulfotransferase 3)
- DNAH8 (dynein axonemal heavy chain 8)
- FGF19 (fibroblast growth factor 19)
- GGT1 (gamma-glutamyltransferase 1)
- GGTLC1 (gamma-glutamyltransferase light chain 1)
- GGTLC3 (gamma-glutamyltransferase light chain family member 3)
- HSD3B7 (hydroxy-delta-5-steroid dehydrogenase, 3 beta- and steroid delta-isomerase 7)
- IBSP (integrin binding sialoprotein)
- IMMT (inner membrane mitochondrial protein)
- KLHL1 (kelch like family member 1)
- LOC102724197 (inactive glutathione hydrolase 2)
- MYO5B (myosin VB)
- NR1H4 (nuclear receptor subfamily 1 group H member 4)
- SLC10A2 (solute carrier family 10 member 2)
- SLC25A13 (solute carrier family 25 member 13)
- SLCO1B1 (solute carrier organic anion transporter family member 1B1)
- SYCE1L (synaptonemal complex central element protein 1 like)
- TJP2 (tight junction protein 2)
